Disease: nephrotic syndrome type 8
Species: Caenorhabditis elegans
Database: Alliance of Genome Resources disease annotations
Description: A familial nephrotic syndrome characterized by neonatal or early childhood onset steroid resistant renal disease that has material basis in homozygous or compound heterozygous mutation in the ARHGDIA gene on chromosome 17q25.
Identifier: DOID:0080389
Synonyms: ARHGDIA-RELATED CONDITION; NPHS8
Parent terms: is a autosomal recessive disease; is a familial nephrotic syndrome
Evidence codes: IEA electronic annotation

Associated genes (1):
- rhi-1 (putative rho GDP-dissociation inhibitor): implicated via orthology, IEA based on ARHGDIA (Hsa)
